microRNA set: phosphatidylethanolamine acyl-chain remodeling (GO:0036152)
Species: Mus musculus
Database: miEAA, GO Annotations indirect mature

microRNAs (10):
- mmu-let-7b-5p
- mmu-miR-324-3p
- mmu-miR-126a-5p
- mmu-miR-124-3p
- mmu-miR-181a-5p
- mmu-miR-425-5p
- mmu-miR-30e-5p
- mmu-miR-10a-5p
- mmu-miR-10b-5p
- mmu-miR-875-3p
